GO term: intermembrane lipid transfer
Species: Arabidopsis thaliana
Database: Gene Ontology annotations
Description: The transport of lipids between membranes in which a lipid molecule is transported through an aqueous phase from the outer leaflet of a donor membrane to the outer leaflet of an acceptor membrane. This process does not require metabolic energy and can be either spontaneous or mediated by lipid transfer proteins (LTPs).
Identifier: GO:0120009
Parent terms: is a lipid transport; is a membrane organization
Aspect: biological process
Evidence codes: IBA biological aspect of ancestor; IEA electronic annotation

Genes annotated directly (3):
- AT3G50380 (vacuolar protein sorting-associated protein, putative (DUF1162)): involved in, IBA
- AT4G17140 (pleckstrin homology (PH) domain-containing protein): involved in, IBA
- AT5G24740 (vacuolar protein sorting-associated protein, putative (DUF1162)): involved in, IBA

Genes annotated directly: involved in, IEA (21):
- AT1G19650 (Sec14p-like phosphatidylinositol transfer family protein)
- AT1G22180 (Sec14p-like phosphatidylinositol transfer family protein)
- AT1G55690 (Sec14p-like phosphatidylinositol transfer family protein)
- AT1G75170 (Sec14p-like phosphatidylinositol transfer family protein)
- AT1G75370 (Sec14p-like phosphatidylinositol transfer family protein)
- AT2G16380 (Sec14p-like phosphatidylinositol transfer family protein)
- AT2G18180 (Sec14p-like phosphatidylinositol transfer family protein)
- AT2G21520 (Sec14p-like phosphatidylinositol transfer family protein)
- AT3G24840 (Sec14p-like phosphatidylinositol transfer family protein)
- AT4G08690 (Sec14p-like phosphatidylinositol transfer family protein)
- AT4G36640 (Sec14p-like phosphatidylinositol transfer family protein)
- AT4G39170 (Sec14p-like phosphatidylinositol transfer family protein)
- AT5G05710 (Pleckstrin homology (PH) domain superfamily protein)
- AT5G47510 (Sec14p-like phosphatidylinositol transfer family protein)
- AT5G56160 (Sec14p-like phosphatidylinositol transfer family protein)
- AT5G63060 (Sec14p-like phosphatidylinositol transfer family protein)
- COW1 (Sec14p-like phosphatidylinositol transfer family protein)
- PH1 (pleckstrin homologue 1)
- SEC14 (Sec14p-like phosphatidylinositol transfer family protein)
- SFH12 (SEC14-like 12)
- SFH3 (SEC14-like 3)

Genes annotated directly: involved in, IEA; IBA (5):
- ACD11 (Glycolipid transfer protein (GLTP) family protein)
- AT4G39670 (Glycolipid transfer protein (GLTP) family protein)
- GLTP1 (glycolipid transfer protein 1)
- GLTP2 (glycolipid transfer protein 2)
- GLTP3 (Glycolipid transfer protein (GLTP) family protein)
